Organism: Homo sapiens
Source: Rat Genome Database disease ontology annotations
Evidence codes: IAGP association of genotype and phenotype

Genes annotated directly (1):
- ANK2 (ankyrin 2): IAGP from ClinVar; IAGP from ClinVar PMID:25363760; IAGP from ClinVar PMID:25650408; 2 more

Disease: long QT syndrome 4
A long QT syndrome that has material basis in heterozygous mutation in the ANK2 gene on chromosome 4q25-q26.
Identifier: DOID:0111701
Synonyms: LQT4
Parent terms: is a autosomal dominant disease; is a long QT syndrome
